diaphragm development (GO:0060539)
Mus musculus, miEAA, GO Annotations indirect mature

microRNAs (11):
mmu-miR-124-3p, mmu-miR-374b-5p, mmu-miR-466p-3p, mmu-miR-324-3p, mmu-miR-344e-3p, mmu-miR-340-5p, mmu-miR-344d-3p, mmu-miR-466c-3p, mmu-miR-369-3p, mmu-miR-410-3p, mmu-miR-466b-3p
